GO term: protein-phytochromobilin linkage
Species: Arabidopsis thaliana
Database: Gene Ontology annotations
Description: The linkage of the chromophore phytochromobilin to phycocyanin or allophycocyanin.
Identifier: GO:0017012
Parent terms: is a protein-bilin linkage
Aspect: biological process
Evidence codes: IDA direct assay

Genes annotated directly (1):
- PHYB (phytochrome B): involved in, IDA PMID:24982198
